Gene set: L1236
Species: Homo sapiens
Database: Harmonizome dataset CCLE Cell Line Gene CNV Profiles
Description: cell line derived from haematopoietic_and_lymphoid_tissue (Cancer Cell Line Encyclopedia)
Set type: cell line
Association: gene-cell line associations by copy number variation of gene across cell lines
Measurement: copy number variation by microarray

High copy number (848):
PTGES3, NACA, PRIM1, RDH16, HSD17B6, SDR9C7, FBXO44, DNAAF10, PNO1, CHAC1, BMP10, ARHGAP25, PROKR1, SNRNP27, NFU1, LOC100133920, SNORA36C, GFPT1, TGFA, ACKR5, ZBTB39, MYO1A, NEMP1, TAC3, NAB2,
STAT6, R3HDM2, SHMT2, COXFA4L2, STAC3, TEX261, OR7E91P, VAX2, ANKRD53, CD207, ASPRV1, MXD1, CLEC4F, FIGLA, ATP6V1B1, PDIA6, ATP6V1C2, NOL10, AGBL1, MIR4261, CYS1, KLF11, CNRIP1, PLEK, PPP3R1,
RRM2, MEIS1-AS3, MIR4778, C1D, ETAA1, MIR1276, KLHL25, FBXO48, GKN2, LOC644838, AAK1, GMCL1, ANTXR1, NRXN1, MIR3126, MIR1228, LRP1, NXPH4, SNRPG, PCYOX1, TIMCC, TIA1, KCNF1, ODC1, SNORA80B,
CIMIP5, SLC66A3, FLJ33534, NT5C1B-RDH14, NT5C1B, RDH14, ADD2, GRHL1, LOC100506274, GRASLND, CMPK2, RSAD2, RNF144A, ANXA4, LINC00309, TUBA3D, LRRN1, MIR548AD, LINC01121, LRPPRC, PREPL, SLC3A1, PPM1B, SIX3, SIX2,
LOC728819, DYNC2LI1, ABCG5, PLEKHH2, CYP1B1, SRBD1, CNTN4-AS2, PCBP1-AS1, PCBP1, SILC1, CDC42EP3, ATL2, CYP1B1-AS1, CDKL4, TRNT1, CRBN, IL5RA, MIR4429, DNMT3A, MIR1301, C2orf42, TRMT61B, LOC100288911, PPP1CB, SPDYA,
MSGN1, DTNB, KCNS3, YWHAQ, FOSL2, LINC01816, OSR1, MIR4757, SERTAD2, LOC339807, LGALSL, MIR4434, AFTPH, LINC01249, ZNF324B, ZNF446, ZNF324, LINC00299, LOC645949, LOC100505716, LINC00487, PLB1, STON1, FOXN2, PPP1R21,
FBXO11, GKN1, MSH6, UGP2, VPS54, MDH1, CPSF3, ITGB1BP1, IAH1, MAP4K3, TMEM247, RHOQ, PIGF, CRIPT, ATP6V1E2, LOC388942, LINC02898, APLF, CALM2, LINC01119, LINC01118, MCFD2, ABCG8, KCNG3, TTC7A,
DBIL5P2, CNTN4, LHCGR, MYADML, CENPA, SLC35F6, LOC400940, CIB4, CIMIP2C, KCNK3, OTOF, ASXL2, HNRNPLL, LINC00954, TTC32, PCARE, SOX11, GEMIN6, DHX57, MORN2, LOC375196, ARHGEF33, SOS1, INHBC, POMC,
STPG4, EHD3, XDH, CEBPZ, SULT6B1, CEBPZOS, GPATCH11, STRN, FEZ2, HEATR5B, EIF2AK2, VIT, RAD51AP2, SMC6, VSNL1, GEN1, YIPF4, NLRC4, SLC30A6, HPCAL1, ADAM17, E2F6, MPV17, TRIM54, SLC30A3,
DNAJC5G, UCN, BCYRN1, SLC1A4, LOC400958, CEP68, ACTR2, FAM228A, PKDCC, DPYSL5, RAB1A, PREB, PRR30, TCF23, CGREF1, ABHD1, EMILIN1, KHK, OST4, MAPRE3, TMEM214, AGBL5, SLC5A6, ATRAID, ID2,
CAD, OTX1, LOC100132215, WDPCP, KIR2DS4, SOCS5, APOB, TMEM17, LOC728730, GTF2A1L, STON1-GTF2A1L, CFAP36, PPP4R3B, DPY30, PRKD3, NDUFAF7, QPCT, SPAST, TOR1A, C9orf78, TOR1B, FNBP1, PTGES, SLC8A1, EPAS1,
PRKCE, EPCAM, MIR559, KCNK12, CAMKMT, MSH2, RHOB, PRSS42P, GPR107, THUMPD2, TMEM178A, TSLIG3A, FSHR, EIF2B4, GTF3C2-AS1, CAPN14, GALNT14, KIF3C, LAPTM4A, SELENOI, DRC1, CLIP4, CRIM1, TOGARAM2, RPS27A,
CLHC1, MTIF2, PRORSD1P, ARHGAP9, INHBE, GLI1, FAM110C, GTF3C2, SRD5A2, LINC00570, ROCK2, TMEM18, ACP1, ALKAL2, KLHL29, LINC01115, HLA-DQB1, ITSN2, SPRED2, SH3YL1, TP53I3, FKBP1B, SF3B6, WDCP, MFSD2B,
PFN4, FAM228B, UBXN2A, ATAD2B, MIR4263, GALNT15, LOC100271832, EML4, TTC27, CHL1, KIDINS220, CCT4, FAM161A, LINC01304, GDF7, LDAH, EHBP1, DNAJC27, EFR3B, CENPO, PTRHD1, ADCY3, MIR216A, MIR217, EFEMP1,
PNPT1, CCDC85A, PRRX2, EMCN, DDIT4L, LOC256880, H2AZ1, MTA3, HAAO, OXER1, FOXD4, ASAP2, ZNG1A, SLC8A1-AS1, LOC100272217, NCS1, ASS1, BABAM2-AS1, DOCK8-AS1, RBKS, MRPL33, CCDC121, SPATA31H1, ZNF512, RAB10,
HADHA, HADHB, RASGRP3, ADGRF3, COX7A2L, MIR4262, NTSR2, GREB1, GPN1, SUPT7L, SLC4A1AP, ERLEC1, CHAC2, MIR3125, RPL23AP7, PXDN, MEIS1, SNORD92, MYT1L-AS1, COMMD1, MIR5192, B3GNT2, RNASEH1-DT, RPS7, COLEC11,
KIR3DL2, ALLC, PAIP2B, MPHOSPH10, DNAJC27-AS1, RNASEH1, ADI1, TRAPPC12, SNORD53, MBOAT2, EXOSC2, PRDM12, NCOA1, MIR216B, KRTCAP3, IFT172, GCKR, FNDC4, NRBP1, CISD2, UBE2D3, RMDN2, MIR1973, LBH, YPEL5,
MYOZ2, FANCL, RTN4, TRMT10A, MTTP, DAPP1, DNAJB14, LAMTOR3, LINC00486, BABAM2, HS1BP3, SDC1, SNX17, GAREM2, MIR3682, PSME4, GPR75, NAGK, LRATD1, GPR75-ASB3, BCL11A, ASB3, C4orf17, ADH7, PPP3CA,
TRIB2, TPO, MAD2L1, LINC01122, EML6, TSPYL6, MYT1L, NDST4, UGT8, MIR577, TRAM1L1, FUBP3, XPO1, ARSJ, ZBTB9, PHF1, MIR5004, CUTA, PEX13, ZNF513, FTH1P3, PPM1G, BDH2, BAK1, SLC9B2,
SLC9B1, LINC00336, GGNBP1, SYNGAP1, NFKB1, DEMA1, LOC339803, SANBR, LINC01216, LOC100506474, ARLN, LINC01061, USP53, FABP2, MIR4432, RPL23AP32, LPIN1, PUM2, TACR3, ADH6, PCNAP1, ADH1B, ADH1A, ADH1C, MATN3,
MLN, LEMD2, SMARCAD1, HPGDS, IP6K3, PELI1, CENPE, PPP3CA-DT, KIFC1, SNHG8, SNORA24, ADH5, MIR1243, NEUROG2, MIR367, MIR302B, MIR302D, MIR302C, MIR302A, ZGRF1, LARP7, METTL14, CIMIP6, HLA-DQA2, HLA-DQB2,
LINC01016, AIMP1, GIMD1, SNORA70B, PUS10, PAPOLG, REL, REL-DT, LOC645513, AHSA2P, ARHGEF38-IT1, PPA2, SYNPO2, TAP2, PSMB8-AS1, PSMB8, PSMB9, TAP1, DKK2, CEP170P1, ATOH1, CXXC4, HLA-DOA, HLA-DPA1, HLA-DPB1,
HLA-DPB2, BRD2, HLA-DMA, HLA-DMB, MANBA, ADH4, PRSS12, UQCC2, PDLIM5, WDR46, ZBTB22, RGL2, TAPBP, RPS18, PFDN6, B3GALT4, DAXX, METAP1, EIF4E, MIR3684, TIFA, AP1AR, ALPK1, SEC24D, TBCK,
LOC100507053, WDR43, SLC39A8, GSTCD, USP34, TET2, PAPSS1, ARHGEF38, INTS12, COL11A2, RXRB, MIR219A1, HSD17B8, SLC39A7, HCG25, VPS52, RING1, HLA-DOB, LTBP1, LCLAT1, CYRIA, RAP1GDS1, PDE5A, PITX2, ENPEP,
STPG2, ITPR3, NPNT, LINC01126, ZFP36L2, QRFP, FIBCD1, NDST3, LAMC3, SGMS2, ELOVL6, CAMK2D, FAM241A, CFI, CASP6, PLA2G12A, MCUB, DUX4L4, HCG23, BTNL2, GAR1, LRIT3, RRH, HLA-DRA, EGF,
AKAP13, SEC24B-AS1, FANCE, RPL10A, ANK2, BMPR1B, CYP2U1, LEF1-AS1, HADH, EIPR1, BIRC6, TSPAN5, MIR548G, TAF11, DEF6, ADAM28, TCP11, TULP1, TEAD3, PPARD, SNRPC, THADA, ZNF76, OSTC, ETNPPL,
RPL34, BANK1, LEF1, TSBP1, SCUBE3, SPDEF, ILRUN, MIR1275, ABL1, GRM4, COL25A1, PACSIN1, RPS10, RPL34-DT, NBAS, SNTG2, ANKS1A, DDIT3, MARS1, BLTP3A, SPTBN1, AGPAT1, GPSM3, AGER, PBX2,
RNF5, NOTCH4, SMIM29, HMGA1, WDR35, EGFL8, LOC100507547, FKBPL, PPT2-EGFL8, PRRT1, PPT2, POU4F3, GPR151, HCG9, GRXCR2, NUDT3, RPS10-NUDT3, DDX1, MBD6, PRELID2, TRIM40, TRIM10, TRIM15, PLAC8L1, TRIM26,
HLA-L, TRIM31, TCERG1, POLR1H, RNF39, PPP1R11, HLA-B, SH3RF2, HLA-C, HLA-J, POLR1HASP, CYP21A2, TNXA, CYP21A1P, C4B, C4B_2, WHR1, DXO, C4A, SKIC2, MIR1236, NELFE, DCTN2, FKBP5, MUC21,
MUC22, HCG18, HCG17, LARS1, RBM27, HSPA1B, SNORD48, NEU1, SNHG32, SNORD52, CFB, C2, HSPA1A, SLC44A4, EHMT2, ZBTB12, HSPA1L, LSM2, LTA, MICA, HCP5, MUCL3, VARS1, TRIM39, TRIM39-RPP21,
ATP6V1G2-DDX39B, DDX39B, MCCD1, C6orf15, PSORS1C2, CDSN, SNORD117, HCG27, PSORS1C1, TCF19, POU5F1, PSORS1C3, AIF1, CCHCR1, TNF, LST1, NCR3, LTB, RPP21, MCEE, ATF6B, SNORD84, ATP6V1G2, NFKBIL1, SAPCD1,
VWA7, SETMAR, GRID2, BAG6, HCG26, SNORA38, PRRC2A, MIR4640, DDR1, VARS2, SFTA2, GTF2H4, DOCK8, APOM, MICB, MPIG6B, DDAH2, CLIC1, MSH5, MSH5-SAPCD1, KIF5A, HCG22, MDC1, TUBB, KIR3DL1,
ACYP2, CNTN6, C6orf47, MIR4646, LY6G5B, LY6G5C, GPANK1, CSNK2B, AQP7P3, ABHD16A, LY6G6F, LY6G6C, LY6G6E, LY6G6D, PPP1R18, NRM, SUMF1, PIP4K2C, HLA-E, SORD, GNL1, PPP1R10, MIR877, ABCF1, C6orf136,
DHX16, ATAT1, PRR3, MRPS18B, DTX3, ARHGEF25, SLC26A10P, B4GALNT1, OS9, IER3, FLOT1, MSN, ALK, NRSN1, AGAP2, AGAP2-AS1, ERVV-2, ERVV-1, C21orf91, C21orf91-OT1, LOC642929, FAM86FP, FAM90A1

Low copy number (362):
DSE, TSPYL1, MIR612, MAMDC4, PTP4A2, EDF1, DDHD1, RABL6, AJM1, ZRANB2-AS1, ZC3H12C, INSC, FBXW5, TRAF2, TRAF1, MIR4479, GOLGA2P5, PHPT1, MIR4292, ACTR6, CATSPERT, ERG28, FLVCR2, MIR1827, LNPK,
SEC23IP, TXLNA, KPNA6, CDYL2, FCHSD2, MIR4681, MBNL1-AS1, EPHB1, GRB2, SH3KBP1, STK38L, GDF10, EZH2, HS2ST1, STX18, LARP1, DST, GDF2, METTL15, KHDRBS2, TMEM201, BATF, PTGER3, ANKRD11, FARP2,
ITPR1, RFTN1, AFG2A, RDX, DEFB127, LSAMP, ZNF488, SEC24B, CTSLP2, H1-4, H2BC5, MBNL1, MCM10, GYS2, TTLL5, RBP3, COL13A1, SGCZ, CEP128, TUSC7, TRPC4, MROH9, CGGBP1, GABRA3, LPP,
ATP11A, GRK5, GSTT4, CAPN13, LRRTM3, RNU6-53P, NKAIN2, PDE4D, MIR1278, ANKS1B, SSH3, ANKRD13D, B3GALT2, PPP1CA, RAD9A, CLCF1, TBC1D10C, FGF19, LTO1, CCND1, HLCS, TOP6BL, RCE1, LRFN4, CDK2AP2,
PTPRCAP, TMEM134, CABP4, GPR152, CORO1B, RPS6KB2, CABP2, CARNS1, DOC2GP, NUDT8, NDUFV1, ACY3, GSTP1, TBX10, ALDH3B2, C11orf86, PC, TAF1B, KDM2A, GRK2, B3GNT1, RIN1, BRMS1, SLC29A2, CD248,
BANF1, GAL3ST3, CATSPER1, SF3B2, EIF1AD, CST6, RBFOX3, POLD4, MYEOV, ACTN3, RBM14, CCDC87, CCS, ZDHHC24, SART1, RBM4B, RBM14-RBM4, RBM4, SPTBN2, NCALD, FGF4, TSGA10IP, AIP, PITPNM1, RNASEH2C,
KAT5, ISL2, AP5B1, RHOD, C2CD2, SORCS3, KDM4C, YIF1A, CNIH2, TMEM151A, PACS1, RAB1B, KLC2, KSR2, BBS1, NPAS4, COL4A1, PELI3, MRPL11, FGF3, C11orf68, DRAP1, SNX32, CTSW, CCDC85B,
FIBP, FOSL1, SYT12, SLCO3A1, DPP3, MRGPRF, CTSF, MYO9A, MUS81, KCNK7, MRGPRD, C11orf24, LOC100130987, TPCN2, CFL1, PRKG1, MIR548K, FADD, IGHMBP2, SCYL1, FAM89B, ZNRD2, EHBP1L1, ZNRD2-DT, PPFIA1,
CTTN, SIPA1, MIR4690, RELA, MIR4489, MAP3K11, ERBB4, NDUFS8, MIR4691, ALDH3B1, MRPL21, LTBP3, MALAT1, ABR, ANO1, OVOL1, TXNRD1, EID3, PCNX3, EFEMP2, TCIRG1, KMT5B, LOC100294145, GAL, TESMIN,
LRP5, CHKA, CPSF7, MIR4488, LRRC10B, SYT7, FARP1, ACOT11, UNC93B1, RPLP0P2, SAXO4, CHD7, MIR148A, LRRC4C, CDC42EP2, TMEM250, PMPCA, ENTR1, INPP5E, C9orf163, SEC16A, MIR4776-2, MIR4776-1, POLA2, NEAT1,
PPP6R3, SHANK2-AS1, CPT1A, MAJIN, GPHA2, SNX15, NAALADL1, ARL2-SNX15, SAC3D1, ARL2, BATF2, TM7SF2, ZNHIT2, ZFPL1, CDCA5, VPS51, MIR4674, SDHAF2, SNORA17B, SNHG7, SNORA17A, LCN10, LCN15, DIPK1B, LOC100128593,
LCN6, LCN8, CCDC183-AS1, CCDC183, TMEM141, BBS9, EGFL7, AGPAT2, MIR126, LOC284581, RAB29, SLC41A1, FRMD8, PPP2R5B, SYVN1, MRPL49, FAU, CATSPERH, CDC42BPG, SLC22A20P, PTPN4, EHD1, AVIL, TSFM, MIR3664,
METTL1, EEF1AKMT3, FAM86C2P, SLC26A9, PM20D1, SLC25A45, TIGD3, PLAAT5, VWCE, DDB1, MIR548F2, DPF2, SNORD30, SNORD31, SNORD28, SNORD26, SNHG1, SLC3A2, SNORD27, SNORD25, SNORD29, SNORD22, ZBTB3, POLR2G, TMEM179B,
TMEM223, TAF6L, TTC9C, HNRNPUL2, HNRNPUL2-BSCL2, MIR26A2, MARCHF9, SLC22A9, SLC22A10, RUMY1, CAPN1, SLC22A6, MIR383, CHRM1, MAP4K2, MEN1, C8G, LCNL1, DPP7, LCN12, PTGDS, PAXX, CLIC3, NACC2, BSCL2,
LRRN4CL, GNG3, WDR74, STX5, NXF1, ADAM6, MIR192, MIR194-2, CTDSP2, ATP23, LOC100506844, ELK2AP
